histone H3K9me2/3 reader activity
Sus scrofa, Gene Ontology annotations

A histone reader that recognizes a histone H3 trimethylated at lysine 9. In some organisms, there is only H3K9me2, not H3K9me3, but this modification is recognized by homologous readers.

Identifier: GO:0062072
Parent terms: is a histone H3 reader activity
Aspect: molecular function
Evidence codes: IBA biological aspect of ancestor; IEA electronic annotation

Genes annotated directly (3):
- HDGFL2 (HDGF like 2): enables, IBA; IEA
- CBX2 (chromobox 2): enables, IBA; IEA
- CDYL (chromodomain Y like): enables, IBA

Genes annotated directly: enables, IEA (11):
CBX1, SUZ12, UHRF1, ATRX, HLTF, BRD3, SUV39H2, CDYL2, PHF13, TNRC18, MPHOSPH8
